Organism: Homo sapiens
Source: Harmonizome dataset GAD Gene-Disease Associations
Set type: disease
Association: gene-disease associations curated from genetic association studies
Measurement: genetic association by data aggregation from genome-wide association and other genetic association studies

Genes (28):
- MGMT (O-6-methylguanine-DNA methyltransferase)
- ERCC4 (ERCC excision repair 4, endonuclease catalytic subunit)
- IGF2 (insulin like growth factor 2)
- HMOX1 (heme oxygenase 1)
- PLAU (plasminogen activator, urokinase)
- GSTT1 (glutathione S-transferase theta 1)
- CYP2A6 (cytochrome P450 family 2 subfamily A member 6)
- TNF (tumor necrosis factor)
- TP53 (tumor protein p53)
- CDKN1A (cyclin dependent kinase inhibitor 1A)
- GSTM1 (glutathione S-transferase mu 1)
- HRAS (HRas proto-oncogene, GTPase)
- CYP2E1 (cytochrome P450 family 2 subfamily E member 1)
- IGF2R (insulin like growth factor 2 receptor)
- VEGFA (vascular endothelial growth factor A)
- CCND1 (cyclin D1)
- CYP17A1 (cytochrome P450 family 17 subfamily A member 1)
- XPC (XPC complex subunit, DNA damage recognition and repair factor)
- MMP1 (matrix metallopeptidase 1)
- GSTM3 (glutathione S-transferase mu 3)
- ERCC2 (ERCC excision repair 2, TFIIH core complex helicase subunit)
- NFKB1 (nuclear factor kappa B subunit 1)
- XRCC3 (X-ray repair cross complementing 3)
- CYP1A1 (cytochrome P450 family 1 subfamily A member 1)
- ERCC1 (ERCC excision repair 1, endonuclease non-catalytic subunit)
- XRCC1 (X-ray repair cross complementing 1)
- XPA (XPA, DNA damage recognition and repair factor)
- GSTP1 (glutathione S-transferase pi 1)

Set: oral cancer
disease cluster belonging to disease group cancer (Genetic Association Database)
